Category: Transmembrane protein: seven transmembrane receptor: srsx
Species: Caenorhabditis elegans
Database: WormCat

Genes (34):
srsx-1, srsx-10, srsx-11, srsx-12, srsx-13, srsx-14, srsx-15, srsx-16, srsx-17, srsx-18, srsx-19, srsx-2, srsx-21, srsx-22, srsx-24, srsx-25, srsx-27, srsx-28, srsx-29, srsx-3, srsx-30, srsx-31, srsx-32, srsx-33, srsx-36,
srsx-37, srsx-38, srsx-39, srsx-40, srsx-5, srsx-6, srsx-7, srsx-8, srsx-9
